Structure: posterior ectoderm derivative
Species: Drosophila melanogaster
Database: Alliance of Genome Resources curated wild-type expression
Description: Any anatomical entity (FBbt:10000000) that develops from some posterior ectoderm (FBbt:00000122).
Identifier: FBbt:00025992
Parent terms: is a ectodermal derivative
Child terms with annotated genes: hindgut proper primordium (589); Malpighian tubule primordium (201); larval hindgut imaginal ring (12); embryonic/larval rectum (15); embryonic/larval anterior Malpighian tubule (4); adult hindgut (40); Malpighian tubule main body primordium (18); Malpighian tubule tip cell primordium (7); small intestine primordium (16); large intestine primordium (35); rectum primordium (12); embryonic primordium of adult hindgut precursor (4); embryonic small intestine (47); embryonic large intestine (170); embryonic posterior Malpighian tubule (2); embryonic anterior Malpighian tubule (3); embryonic Malpighian tubule tip cell (19); embryonic precursor of adult hindgut (47)
Further genes annotated only to more specific terms: 869

Genes expressed here (1):
- Kr (Kruppel): (embryonic stage 5, immunohistochemistry) PMID:9755176
